GO term: sarcoplasm
Species: Danio rerio
Database: Gene Ontology annotations
Description: The cytoplasm of a muscle cell; includes the sarcoplasmic reticulum.
Identifier: GO:0016528
Parent terms: is a cytoplasm
Child terms with annotated genes: sarcoplasmic reticulum (39); junctional membrane complex (3)
Aspect: cellular component
Evidence codes: IBA biological aspect of ancestor; IEA electronic annotation; ISS sequence or structural similarity

Genes annotated directly (4):
- jph1a (junctophilin 1a): located in, IEA
- jph3a (junctophilin 3a): located in, IEA
- jph3b (junctophilin 3b): located in, IEA
- mb (myoglobin): is active in, IBA | located in, ISS; IEA

Further genes annotated to more specific terms (38):
- akap6 (A-kinase anchoring protein 6)
- ank1a (ankyrin 1, erythrocytic a)
- ank1b (ankyrin 1, erythrocytic b)
- atp2a1l (ATPase sarcoplasmic/endoplasmic reticulum Ca2+ transporting 1, like)
- atp2a2a (ATPase sarcoplasmic/endoplasmic reticulum Ca2+ transporting 2a)
- atp2a2b (ATPase sarcoplasmic/endoplasmic reticulum Ca2+ transporting 2b)
- atp2a3 (ATPase sarcoplasmic/endoplasmic reticulum Ca2+ transporting 3)
- calr (calreticulin)
- calr3b (calreticulin 3b)
- calua (calumenin a)
- calub (calumenin b)
- casq1a (calsequestrin 1a)
- casq1b (calsequestrin 1b)
- itpr2 (inositol 1,4,5-trisphosphate receptor, type 2)
- klhl41a (kelch like family member 41a)
- klhl41b (kelch like family member 41b)
- mtmr12 (myotubularin related protein 12)
- pkd2 (polycystic kidney disease 2)
- pln1 (phospholamban 1)
- pln2 (phospholamban 2)
- reep5 (receptor accessory protein 5)
- ryr1a (ryanodine receptor 1a (skeletal))
- ryr1b (ryanodine receptor 1b (skeletal))
- ryr2a (ryanodine receptor 2a (cardiac))
- ryr2b (ryanodine receptor 2b (cardiac))
- ryr3 (ryanodine receptor 3)
- s100a1 (S100 calcium binding protein A1)
- si:ch211-266g18.10 (si:ch211-266g18.10)
- si:dkey-28b4.8 (si:dkey-28b4.8)
- slc30a7 (solute carrier family 30 member 7)
- srla (sarcalumenin a)
- srlb (sarcalumenin b)
- syne1a (spectrin repeat containing, nuclear envelope 1a)
- thbs1a (thrombospondin 1a)
- thbs1b (thrombospondin 1b)
- thbs4b (thrombospondin 4b)
- tmem38a (transmembrane protein 38A)
- trdn (triadin)
